PFOCR Pathways 2023
Organism: Homo sapiens
Source: Enrichr
Each entry lists genes read from a pathway figure of a published paper.

## PMC4710869 F1
Genes: BMPR2, SMAD5, SMAD4, BMP10, CAV1, KCNK3

## PMC2929604 F1
Genes: CXCL10, MYD88, IRF1, MAL, IRF3, HMGB1, TLR4

## PMC2929731 F8
Genes: NAV2, AQP5, AQP3, VIP, AQP4, CFTR

## PMC3590129 F7
Genes: SMAD3, SMAD2, SMAD4, KRAS, TGFBR1, TGFBR2, MAPK14

## PMC2930673 F1
Genes: TF, FES, ABCB10, ABCB7, TRF, PCBP1

## PMC2930673 F2
Genes: SLC25A38, FECH, ABCB6, CPOX, BACH1, PPOX, ABCG2

## PMC2930805 F1
Genes: IRS1, IRS2, PTEN, TSC1, MTOR

## PMC7897698 F1
Genes: TRPM1, MLANA, KCNMA1, BCL2, MITF, PRAME, RAB22A, DNMT1

## PMC2933570 F1
Genes: GCLC, G6PD, PRX, G6PDX, TXNRD1, GCLM

## PMC2933676 F3
Genes: AR, FZD4, TEF, NDP, LRP5

## PMC2933688 F3
Genes: EGF, PTEN, TGFA, PDK1, EGFR

## PMC5856294 F3
Genes: RNF43, PTH, ZNRF3, IL6, APC, STAT3, EGFR

## PMC2934865 F2
Genes: MMP13, MYD88, TRAF6, TRADD, FADD

## PMC2935989 F3
Genes: GRK2, SMO, CDK2, CDK1, FOXM1, PIN1

## PMC5575761 F2
Genes: CD4, GRAP, PTEN, GRB2, MTOR, BATF, LAT

## PMC2937064 F1
Genes: STAT3, IGFBP3, CD27, IGF1, PDK1, MTOR, JAK2

## PMC2937064 F4
Genes: IGFBP3, CD28, BAX, ATM, IGF1, XPC, MTOR

## PMC2937358 F1
Genes: CDH1, CXCL2, CXCL1, CXCL3, EGFR, CXCL6, CXCL5

## PMC6755353 F1
Genes: MYD88, IRAK1, MAK, HMGB1, IRAK4, TLR7

## PMC2938833 F3
Genes: WASF1, PFN2, PFN1, PFN4, VASP, PFN3

## PMC6015873 F1
Genes: AR, BMP2, NUP62, NFATC1, CAMKK2

## PMC2939362 F1
Genes: PIGQ, EGF, BOC, SMO, GAS1, HHIP, FN1, GPI

## PMC2939392 F2
Genes: MYD88, SOCS1, MAL, IRF3, TIRAP, TLR4

## PMC2939393 F1
Genes: FES, FECH, ALAS2, IBA57, PDC

## PMC2940266 F1
Genes: GSK3B, GSK3A, BAD, PTEN, PDK1, MTOR, MDM2

## PMC2940266 F2
Genes: GSK3B, APC, BAD, PTEN, MDM2

## PMC2941735 F2
Genes: EGF, PTEN, TGFA, PDK1, EGFR

## PMC2942073 F1
Genes: CHRNA7, NRG1, APOE, SORL1, COMT

## PMC2943133 F2
Genes: MYD88, MIP, ECSIT, TRAF6, IRF3, TIRAP

## PMC2943318 F7
Genes: SHH, SMO, SUFU, ULK3, PTCH1, GLI2

## PMC2943859 F9
Genes: GADD45B, XIAP, TRADD, TRAF1, FADD, TRAF2

## PMC4064064 F3
Genes: MYD88, TRAF6, IRF3, IRAK1, TLR9, TLR7, TLR4, TLR3

## PMC2944186 F1
Genes: LRP6, LRP5, TGFA, EGFR, NKD2

## PMC2944409 F6
Genes: PLN, BCR, CAV3, CAV2, CD38, PPID, MCU

## PMC7382829 F8
Genes: FES, FER, FASN, FAS, PPAT, FBL

## PMC2945208 F3
Genes: SOX2, CDK6, CDK2, CDC25A, E2F3, NANOG

## PMC2945668 F1
Genes: MYD88, IRF5, TRAF6, IRAK1, TLR9, IRAK4, IRF7, TLR7

## PMC2945950 F2
Genes: AR, BTC, EGF, JUN, NRG4, MTOR, SHE

## PMC2947794 F1
Genes: TH, DDC, MAOA, PAH, DBH, TYR, COMT

## PMC2947835 F2
Genes: LCK, CD4, PLCG1, GRB2, LAT

